# xylitol metabolic process

Organism: Mus musculus
Source: Gene Ontology annotations
Aspect: biological process
Evidence codes: IEA electronic annotation; ISO sequence orthology

The chemical reactions and pathways involving xylitol, a five-carbon sugar alcohol derived from xylose by reduction of the carbonyl group. It is as sweet as sucrose and is used as a noncariogenic sweetner and as a sugar substitute in diabetic diets.

Genes annotated directly (1):
- Sord (sorbitol dehydrogenase): involved in, IEA; ISO

Identifier: GO:0051164
Synonyms: xylitol metabolism
Parent terms: is a pentitol metabolic process
Child terms with annotated genes: xylitol catabolic process (1)
